# ZNF277 human tf ARCHS4 coexpression

Organism: Homo sapiens
Source: Enrichr library ARCHS4 TFs Coexp
Set type: genes whose expression correlates most with the named gene across public RNA-seq samples
Resource: http://amp.pharm.mssm.edu/archs4

Genes (299):
AACS, ABCG5, ABI3, AC005262.4, AC005786.3, AC009245.3, AC009474.2, AC019109.1, AC073610.5, AC091304.1, AC099535.4, AC105399.2, ACTR3C, ADAM1B, ADGRD2, AEBP2, AL138479.3, ANKRD20A11P, ANKRD36B, ANKUB1, AP000797.2, ARF4P1, ARGFX, ARGFXP1, BBS10,
BCAP31P1, BET1, BLCAP, C19orf25, C2orf15, C2orf92, CASP6, CBLB, CCDC125, CCDC150, CCDC169, CCDC200, CCDC90B, CDC5L, CEACAM19, CELF2, CENPC, CENPP, CHD7, CLEC9A, CNOT7, CNOT7P1, COA5, COMMD3-BMI1, CPLANE1,
CSPG4P12, CTB-167G5.6, CTC-281F24.3, CTC-487M23.8, CTD-2031P19.4, CTD-2206N4.4, CTD-2266L18.1, CYB561D2, CYP4F29P, CYP4F8, CYSRT1, DACT3, DCUN1D1, DDX25, DELEC1, DENND2A, DENND6A, DHX29, DNTTIP2, DORIP1, DTD2, DYDC1, EEF1A1P25, EEF1A1P32, EEF1A1P4,
EEF1A1P6, EEF1A1P9, EFCAB12, EIF4E, EPN3, ETNK1, FAAP24, FAM228B, FAM47E, FAM76B, FASTKD1, FCGR2A, FCRL5, FIRRM, FKRP, GFRAL, GGA1, GIMAP6, GLB1L3, GLRX3P2, GLYATL2, GNPDA2, GNPTG, GPLD1, GSTT4,
GTF2A2, GTF2IRD2, HES7, HLA-L, HNRNPA1L3, HNRNPA1P41, HNRNPA1P65, HNRNPA3P7, HSPB9, IBTK, IFITM4P, IGHVII-23-1, IL40, INGX, INO80C, IQCC, KATNAL2, KB-1562D12.2, KCNA7, KCNMB4, KCNV1, KIN, KLF8, KLHL27, KRT18P5,
LAIR2, LDHAL6CP, LINC03042, LIPT1, LRRC36, LRRC58, LSM8, LYPD5, LYRM7, MAP10, MED18, METTL22, MMADHC, MRPL37P1, MRPL48, MTCO1P22, MTND1P32, MTRNR2L3, NMUR1, NPFF, NSUN6, NUP54, ODR4, OLA1P3, OR4A14P,
OR8B5P, OTUD6A, PAAF1, PANO1, PATE2, PCBD2, PCDHGA1, PGAP1, PGPEP1, PIN4P1, PKD1L2, PLCD4, PNPLA5, POLI, POLR1D, POLR1E, POLR3A, PRDX3P1, PRELID3A, PROSER3, PROX1, PTBP2, RAB11A, RALGAPA1P1, RASEF,
RBIS, RBM44, RBMS3, RMDN1, RNF138P1, RNF34, RP1-95L4.3, RP11-140L24.4, RP11-155G14.1, RP11-173A6.2, RP11-19G24.2, RP11-226E21.4, RP11-286N22.8, RP11-307L3.2, RP11-348H3.2, RP11-372E1.1, RP11-401L13.4, RP11-409K15.1, RP11-452D12.1, RP11-455G16.1, RP11-462B18.1, RP11-578F21.1, RP11-612J15.3, RP11-613F7.1, RP11-646I6.3,
RP11-65B7.2, RP11-886H22.1, RP11-983G14.3, RP13-608F4.5, RP13-93L13.2, RP4-701O16.5, RPL23AP17, RPL23AP41, RPL29P22, RPL31P12, RPL41P5, RPL7L1, RPS11P6, RPS13P2, RPS18P9, RPS19, RPS21P4, RPS2P24, RPS3AP50, RPS8P10, RPSAP36, RPSAP76, RRAGA, S1PR3, SCAND3,
SECISBP2, SENP5, SERTAD1, SF3B6, SLC24A4, SLC4A8, SLFN5, SLIRP-OT1, SMAD9, SNX22, SNX6P1, SPDYE2, SRP19, STAT4, STPG1, STRN3, SUGT1, SVBP, TBL1XR1, TBX21, TCAF2, TCEA2, TFG, THOC5, TIMM23B,
TM2D3, TMEM131, TMEM138, TMEM41A, TMEM68, TNFAIP8, TPH2, TPMT, TPTE2P2, TRIM59, TSPAN10, TUBGCP5, UBE2Q2P1, UBE2Q2P2, UNC79, USP25, USP29, USP33, VEZT, WDR31, WDR72, WDR74, WDR83OS, XKR9, ZACN,
ZBTB44, ZBTB6, ZDHHC15, ZDHHC4, ZFAND6, ZFP64, ZNF136, ZNF433, ZNF471, ZNF484, ZNF493, ZNF519, ZNF548, ZNF562, ZNF570, ZNF626, ZNF638, ZNF669, ZNF675, ZNF75A, ZNF774, ZNF814, ZNF969P, ZSCAN5A
